Organism: Rattus norvegicus
Source: Gene Ontology annotations
Aspect: biological process
Evidence codes: IDA direct assay; IEA electronic annotation; IMP mutant phenotype; ISO sequence orthology; ISS sequence or structural similarity

Genes annotated directly (24):
- Crebbp (CREB binding lysine acetyltransferase): involved in, IMP PMID:32206715
- Ppp1r9a (protein phosphatase 1, regulatory subunit 9A): involved in, IMP PMID:12052877
- Mecp2 (methyl CpG binding protein 2): involved in, IMP PMID:24188180
- Fmr1 (fragile X messenger ribonucleoprotein 1): involved in, ISS; ISO
- Nlgn1 (neuroligin 1): involved in, IMP PMID:15681343; IDA PMID:17582332; IEA; ISO
- Hnrnpk (heterogeneous nuclear ribonucleoprotein K): involved in, IMP PMID:24990929
- Mtor (mechanistic target of rapamycin kinase): involved in, IMP PMID:21683721
- Eif4g2 (eukaryotic translation initiation factor 4, gamma 2): involved in, IMP PMID:22514323
- Tsc2 (TSC complex subunit 2): involved in, IMP PMID:16595860
- Arf1 (ARF GTPase 1): involved in, IMP PMID:23889934
- Nlgn2 (neuroligin 2): involved in, IMP PMID:15681343; IEA
- Nlgn3 (neuroligin 3): involved in, IMP PMID:15681343; IEA
- Lpar1 (lysophosphatidic acid receptor 1): involved in, IDA PMID:16638019
- Itsn1 (intersectin 1): involved in, IMP PMID:19258322
- Cfl1 (cofilin 1): involved in, IMP PMID:25723479
- Shank3 (SH3 and multiple ankyrin repeat domains 3): involved in, ISO; ISS (occurs in hippocampal neuron) PMID:21795692
- Shank1 (SH3 and multiple ankyrin repeat domains 1): involved in, IDA PMID:18287537
- Zmynd8 (zinc finger, MYND-type containing 8): involved in, IMP PMID:24117785
- Camk1 (calcium/calmodulin-dependent protein kinase I): involved in, ISS; ISO
- Pbrm1 (polybromo 1): involved in, IMP PMID:31723243
- Il2 (interleukin 2): involved in, IDA PMID:20225203
- Grn (granulin precursor): involved in, IMP PMID:21813674
- Cdkl5 (cyclin-dependent kinase-like 5): involved in, IMP PMID:23671101
- Nr3c1 (nuclear receptor subfamily 3, group C, member 1): involved in, IMP PMID:22509272

Genes annotated directly: involved in, IEA; ISO (4):
Dlg5 Llph Neurl1 Psen1

Genes annotated directly: involved in, ISO (4):
- C11h21orf91 (similar to human chromosome 21 open reading frame 91)
- Cpeb3 (cytoplasmic polyadenylation element binding protein 3)
- Foxo6 (forkhead box O6)
- Palm (paralemmin)

Genes annotated directly: acts upstream of or within, ISO (4):
Apoe, Rac1, Mapk6, Mapkapk5

Further genes annotated to more specific terms (36):
Dock4, Opa1, Marcks, Pak3, Dbn1, Ptprd, Reln, Actr2, Slc30a1, Mfn2, Elmo2, Eef2k, Itpka, Caprin2, Il1rapl1, Actr3, Srcin1, Mir132, Mapre3, Cask, Gprasp3, Kalrn, Caprin1, Cttn, Pafah1b1,
Stau2, Tiam1, Lrp8, Camk2b, Baiap2, Afdn, Dnm1l, Mfn1, Ephb2, Dhx36, Cux2

GO term: positive regulation of dendritic spine development
Any process that increases the rate, frequency, or extent of dendritic spine development, the process whose specific outcome is the progression of the dendritic spine over time, from its formation to the mature structure.
Identifier: GO:0060999
Parent terms: is a positive regulation of developmental process; is a regulation of dendritic spine development
Regulates: positively regulates dendritic spine development
Child terms with annotated genes: positive regulation of dendritic spine morphogenesis (36)
